# tigecycline

Organism: Homo sapiens
Source: Probes & Drugs

Targets (11):
- NR1I2 (nuclear receptor subfamily 1 group I member 2): biochemical pActivity 5.62
- RPSI: inhibitor
- RPSL: inhibitor
- RPSM: inhibitor
- PTGS2 (prostaglandin-endoperoxide synthase 2): biochemical pActivity 6.72
- RPSN: inhibitor
- PTGS1 (prostaglandin-endoperoxide synthase 1): biochemical pActivity 6.8
- CHRM1 (cholinergic receptor muscarinic 1): biochemical pActivity 4.57
- ADORA3 (adenosine A3 receptor): biochemical pActivity 4.57
- SLC29A1 (solute carrier family 29 member 1 (Augustine blood group)): biochemical pActivity 4.4
- RPSS: inhibitor
